Organism: Homo sapiens
Source: miEAA, miRTarBase mature

microRNAs (26):
- hsa-miR-3664-3p
- hsa-miR-9-5p
- hsa-miR-6822-5p
- hsa-miR-3911
- hsa-miR-664b-3p
- hsa-miR-4309
- hsa-miR-100-5p
- hsa-miR-644a
- hsa-miR-6818-5p
- hsa-miR-1289
- hsa-miR-6750-5p
- hsa-miR-4294
- hsa-miR-4330
- hsa-miR-16-5p
- hsa-miR-147a
- hsa-miR-7847-3p
- hsa-miR-5584-5p
- hsa-miR-5100
- hsa-miR-1288-5p
- hsa-miR-6854-5p
- hsa-miR-185-5p
- hsa-miR-3198
- hsa-miR-103a-3p
- hsa-miR-9500
- hsa-miR-579-3p
- hsa-miR-8078

microRNA set: CAMKK2
